glial cell migration (GO:0008347)
Drosophila melanogaster, FlyEnrichr library GO Biological Process GeneRIF

Set type: genes linked to the term through PubMed papers that mention both

Genes (16):
- cas (castor)
- gcm (glial cells missing)
- repo (reversed polarity)
- Mmp1 (Matrix metalloproteinase 1)
- htl (heartless)
- Egfr (Epidermal growth factor receptor)
- ras (raspberry)
- InR (Insulin-like receptor)
- Myc (Myc)
- glide (glide)
- drpr (draper)
- ths (thisbe)
- CadN (Cadherin-N)
- fra (frazzled)
- pyr (pyramus)
- AdamTS-A (ADAM metallopeptidase with thrombospondin type 1 motif A)
